GO term: regulation of lymphocyte migration
Species: Macaca mulatta
Database: Gene Ontology annotations
Description: Any process that modulates the frequency, rate or extent of lymphocyte migration.
Identifier: GO:2000401
Parent terms: is a regulation of mononuclear cell migration
Regulates: regulates lymphocyte migration
Child terms with annotated genes: regulation of lymphocyte chemotaxis (16); negative regulation of lymphocyte migration (11); positive regulation of lymphocyte migration (26); regulation of T cell migration (29)
Aspect: biological process
Evidence codes: IBA biological aspect of ancestor; IEA electronic annotation

Genes annotated directly (4):
- GCSAML (germinal center associated signaling and motility like): involved in, IEA
- GCSAM (germinal center associated signaling and motility): involved in, IEA
- STK10 (serine/threonine kinase 10): involved in, IBA; IEA
- MSN (moesin): involved in, IEA

Further genes annotated to more specific terms (41):
CXCL10 ADAM17 TMEM102 CCL3 SLC8B1 KLRK1 ASCL2 CXCL13 CCR2 ADTRP CCL5 CCL7 OXSR1 PTK2B PADI2 AIRE IL27RA CD69 FADD MIA3 P4HB WNK1 STK39 SPN AKT1
WNT5A JAM2 RHOA LRCH1 WASL ABL1 AIF1 APP ITGB3 PYCARD MADCAM1 APOD TNFRSF14 DOCK8 RIPK3 ADAM10
